intracellularly gated calcium channel activity
Sus scrofa, Gene Ontology annotations

Enables the transmembrane transfer of a calcium ion by a channel that opens when a specific intracellular ligand has been bound by the channel complex or one of its constituent parts.

Identifier: GO:0015278
Synonyms: calcium-release channel activity
Parent terms: is a intracellularly ligand-gated monoatomic ion channel activity; is a ligand-gated calcium channel activity
Child terms with annotated genes: inositol 1,4,5-trisphosphate-gated calcium channel activity (3); calcium-induced calcium release activity (4); NAADP-sensitive calcium-release channel activity (5)
Aspect: molecular function
Evidence codes: IBA biological aspect of ancestor; IEA electronic annotation

Genes annotated directly (1):
- TRPA1 (transient receptor potential cation channel subfamily A member 1): enables, IBA; IEA

Genes annotated directly: enables, IEA (6):
ITPR1 ITPR2 ITPR3 RYR2 RYR3 TRPM2

Further genes annotated to more specific terms (7):
TPCN2, RYR1, MCOLN3, BNIP1, MCOLN1, TPCN1, MCOLN2
